Organism: Homo sapiens
Source: ChEA3 tissue library, fibroblast
Content: genes co-expressed with the factor in samples of this tissue

Co-expressed genes (300):
MYOF, KIRREL1, YAP1, TRAM2, ARHGAP21, LAMC1, GSK3B, NOTCH2, AHNAK, LMO7, MAP4, IQGAP1, ATP2A2, KIF13A, SETD7, TRIP12, LASP1, TGOLN2, ARHGAP35, TRIO, PTPN21, ANO6, NDST1, DNAJC13, CRIM1,
FAM120A, VGLL3, ZHX3, ANKRD52, RIC1, CDC42BPB, MTCL2, PICALM, SEC16A, EXT1, WNK1, DOCK1, ATP2B4, GPR107, FAM20B, PEAK1, ATRN, XPO6, EPG5, MPRIP, TLN1, ATP11B, SNX19, CREB3L2, FLNA,
BLTP2, UGGT1, COL12A1, AFF4, ATP8B1, PTPRM, ANKRD13A, UBE3C, FSTL1, PIP5K1A, ARHGAP23, ZZEF1, GIT2, MED13L, PAK2, TNS1, PACS1, ALDH1L2, BCL9L, CTIF, MARF1, ZMYND11, BPNT2, RGP1, FARP2,
BCL2L2, FAM13B, ESYT2, FAM168B, MYH9, PALM2AKAP2, CYTH3, PARVA, WDR26, ARFGEF2, DENND5A, PATL1, KDM2A, ARHGEF11, ZFP91, RAB3GAP1, MYO1C, DLST, CAVIN1, MAPKAPK2, TASOR2, AFAP1, BMPR2, OCRL, SPECC1L,
CTNND1, CPD, RAB11FIP5, FAT1, SEPTIN11, TIMP2, TBC1D2B, FLNC, ACTN4, CALD1, DOCK7, UBP1, OSMR, SLC41A1, BMP2K, TMEM131, RAPH1, VCL, NR2C2, SKI, ACTR2, RAD23B, FBN1, ZC3H7B, SIPA1L1,
C15orf62, TRRAP, LRP1, MBNL1, MYO9B, FBXL7, ZNF664, FERMT2, NEK7, PCYT1A, RASA3, TPM4, PURB, KMT2D, ATP8B2, RRBP1, ABL1, DVL3, PIEZO1, TRAPPC10, ALPK2, MICAL2, HDLBP, SRCAP, FRMD6,
SUPT6H, MTPN, DAAM2, AKT3, HSPG2, CTDSP2, PRKCA, TNRC18, ARHGAP29, MACF1, CACNA1C, PAFAH1B1, PKD2, NIBAN2, EVC, NCKAP1, EHBP1L1, DOCK10, NBR1, MSN, GLS, NAV1, KANK2, EGFR, GNB1,
ZFYVE9, ARHGEF17, BACE1, ZDHHC5, INPPL1, CICP14, SCRN1, STAG1, DPY19L1, ATN1, SLC7A1, WDR82, WWC2, NFE2L1, LATS2, GBF1, UBE2Z, EFCAB14, POLR2A, NFAT5, ARCN1, CHD3, PEA15, TRIM44, ERGIC1,
ZDHHC20, SLFN5, HEG1, PTPRK, TGFBR2, CNTNAP1, SYDE1, TRAF3, TFDP1, ARHGEF2, TAOK1, BIVM-ERCC5, PLXNA1, ASXL1, EIF4G3, SNX25, CDK12, NF1, ROCK2, MAPK1, HUWE1, ELF4, CTNNA1, LAMB2, CITED2,
FN1, ATP13A3, RAB5B, GALNT10, RAPGEF1, ITGAV, MRC2, GPR176, STIM1, PPARD, SMURF1, THBS1, PCNX1, PPP3R1, AMOTL1, RALGAPB, SEC24D, MAST2, RASA1, SH3PXD2A, AC008522.1, WDTC1, CLMP, TFE3, USP24,
ANXA6, KHNYN, ZMIZ1, ITGB1, AMOTL2, ABHD2, ADGRA2, DAB2, MAP4K4, MARCHF4, AC138969.4, LAMP1, TEP1, ETS1, CCNY, PTPN14, CNOT12, FOSL2, ASXL2, FKBP10, RPTOR, AKAP11, UTRN, ARHGEF12, PDS5A,
ZFAND3, UBR3, LENG8, TNPO1, HERC2, MEF2D, NUMA1, FHOD3, SASH1, OXSR1, RASSF8, GREM1, DCAF6, MYO1B, TTC7A, WASF2, ECPAS, ADAMTS1, RBFOX2, POFUT1, SRRM2, GNG12, MET, RNF213, IGF2R

Transcription factor: TEAD1 (TEA domain transcription factor 1)
